Transcription factor: ZNF658 (zinc finger protein 658)
Species: Homo sapiens
Database: ChEA3 tissue library, prostate
Content: genes co-expressed with the factor in samples of this tissue

Co-expressed genes (300):
ZNF658B, ACTR8, ZNF184, DCUN1D1, TRMT10A, GTF2E1, ZNF92, TRMT10C, TSNAX, TRAM1L1, TIPRL, CCDC121, BBS7, SDE2, RRM2B, NUDT12, MYNN, CAAP1, MACIR, POLR3B, THUMPD3, ZBED8L, TMCO1, RIOX2, FAM218A,
CCDC126, TIGD2, SPRTN, PRKAA1, MIER3, AGA, RPAP3, BARD1, ZSCAN16, KIAA1586, DDX50, THAP9, ZBTB6, TRIM23, HSDL2, GFM2, NDUFAF4, MED7, POLR2B, TIGD6, COPS4, ETAA1, GTPBP10, GZF1, KLHL8,
GRSF1, FRG1JP, UFL1, NUP54, GPAM, ZNF138, RIOK2, NSL1, PDHB, MRPL35, IK, ELMOD2, RANBP6, MRPS30, METTL18, WDR5B, ABHD10, NCBP2, DPY30, ELP3, CETN3, LMBRD2, CDC40, AGGF1, AASDH,
DYNC1LI1, BROX, ZNF79, TTC1, ZKSCAN4, TOMM70, RARS1, INTS7, THAP1, ZBTB11, FBXO28, KIFBP, CDC37L1, ATP6V1A, HSF2, MOCS2, PPAT, C5orf24, C5orf15, NAT1, KBTBD3, THNSL1, INTS2, TAF7, PTER,
DBR1, TTC33, PRMT9, ATPSCKMT, KLHL12, CNST, MSL3B, MTNAP1, DNAJA2, TIMMDC1, GNPDA2, ZNF41, BBS10, NEK4, OLA1, POC5, WDR53, IFT70A, TRMT5, ATF1, DDX1, RNF34, GRPEL2, ZFP1, PEX2,
DCUN1D4, TOPORS, ELAPOR2, GTF2H2, BRIX1, ARL6, WDR89, VBP1, COQ2, ZBTB33, FAM114A2, PSMA4, SMU1, NUP133, BTBD1, GHITM, RPF1, RAB10, SMN2, TBCA, ZNF879, FH, UBA3, PSMC2, SPAST,
EPRS1, RMND5A, MMUT, RPL6, SAXO6, SSB, VTA1, MAGEF1, ZNF286A, TMEM70, PUS3, MRPL1, MRPS9, SLC30A6, PMS2, RP11-15K19.2, TRUB1, PPA2, SPTY2D1, SVIP, MBLAC2, CNOT10, BNIP1, PHAX, MTFR1,
MKRN9P, FYTTD1, HTATSF1, PRRG1, ZNF24, IFT74, SELENOI, ZUP1, SMN1, TRMT1L, GTF2H2C, NECAP1, ZNF214, CPSF3, PTCD2, APPL1, BLZF1, DHX29, PDCD2, FDX1, ZNF287, INTS8, RBBP9, RPL26L1, FBXO45,
LSM3, ZNF420, TWF1, SUCLG2, ZNF627, SUB1, NSUN3, CARNMT1, FASTKD5, RP11-111K18.1, FAM174A, CCDC51, VAMP7, ZBED8, ZFP37, NUDT2, CBX8, HTR2C, WDR70, EID1, NKIRAS1, UBTD2, ZNF391, GPATCH11, ZNF304,
IMMT, PIH1D2, CCDC77, PDHX, PMPCB, YAE1, SLU7, LYPD8, CTR9, COG2, SPA17, RABL3, TADA1, ZNF271P, ISY1, PGM2, TCAIM, DCTN6, TARS1, FRG1DP, POT1, ATG4A, UBE2V2, MRPS35, C8orf48,
ZFR, RCHY1, SERF1B, OXSM, MFAP1, GTF2A1, ITPRID2, MRFAP1L1, PRELID3B, CUL5, BAG4, RINT1, ZNF823, COIL, MICU3, DHX40, CEP70, SP4, FSAF1, KLHL20, OSGIN2, KDM1B, MRPL58, CFAP263, RAD17,
CSTF2T, CPNE3, REEP3, HBS1L, MTRES1, SNAPC5, OCIAD1, FIG4, TBCCD1, NIFK, RBM34, IDNK, RBBP5, PLGRKT, PSMD10, RGS9BP, SMIM10L1, CAPZA2, FIGNL1, AP1AR, WDCP, ODAD3, LARS2, MCUR1, AFG3L2
